Organism: Homo sapiens
Source: Enrichr library PFOCR Pathways 2023
Set type: genes read from a pathway figure of a published paper
Resource: https://pfocr.wikipathways.org/

Genes (16):
- AIFM2 (AIF family member 2, ferroptosis suppressor)
- ATM (ATM serine/threonine kinase)
- ATR (ATR checkpoint kinase)
- BAX (BCL2 associated X, apoptosis regulator)
- BID (BH3 interacting domain death agonist)
- CASP3 (caspase 3)
- CASP9 (caspase 9)
- E2F1 (E2F transcription factor 1)
- FAS (Fas cell surface death receptor)
- MDM2 (MDM2 proto-oncogene)
- MYC (MYC proto-oncogene, bHLH transcription factor)
- PERP (p53 apoptosis effector related to PMP22)
- PIGS (phosphatidylinositol glycan anchor biosynthesis class S)
- PTEN (phosphatase and tensin homolog)
- SIAH1 (siah E3 ubiquitin protein ligase 1)
- TSC2 (TSC complex subunit 2)

Gene set: PMC6613612 F7
Study: PMC6613612
